Organism: Homo sapiens
Source: ChEA3 tissue library, adipose
Content: genes co-expressed with the factor in samples of this tissue

Co-expressed genes (300):
ZNF627, ZNF17, ZNF879, THAP9, AASDHPPT, OSGEPL1, NARS2, DHX29, ABCD3, ERCC8, AASDH, CUL5, CDC40, ORC3, PPP4R2, OMA1, FASTKD2, AKAP10, NKIRAS1, ZNF140, TOMM70, NSUN3, ZNF256, RARS2, RANBP6,
SLC30A9, BET1, THUMPD3, RBM45, SNX14, QRSL1, TRIM23, ZNF616, C2orf69, ZNF613, SLC35A5, ZUP1, TMEM167A, ARB2A, ELMOD2, SPRTN, RRN3, MTFR1, GTPBP8, RMDN2, CCDC43, KIAA1586, CIBAR1, ANKRD13C, ZNF614,
C8orf76, ZNF271P, RPE, ZNF12, ZNF563, WARS2, SMU1, SLC30A6, ITFG1, ZNF181, ATAD1, FBXO28, ZNF564, DDX20, TRMT11, LMBRD2, RXYLT1, POLR2B, MCTS1, ZKSCAN5, RFESD, RBAK, ARMCX5, TMCO1, COIL,
ZNF138, RP11-113D6.10, LYPLAL1, DHX32, ZNF880, VPS37A, ABHD10, ZNF770, ZNF420, JKAMP, MINDY3, FAM114A2, ALG6, ZNF195, ZNF565, ZNF626, MICU2, ZNF416, SHLD2, ZNF189, PPP3CC, TIPRL, VEZT, IFT70A, PRKRA,
PALB2, BTBD1, SSR1, MFSD11, ABHD13, GIN1, STYX, ABRAXAS2, ZBED8L, NUP54, EIF2S1, TEFM, ERGIC2, ACTR6, USP38, PNPLA8, MAGT1, IBTK, TMED10, GPR180, PIGN, ZNF582, GRPEL2, ZNF649, APPBP2,
TRMT10C, TCAIM, ZNF180, ZNF491, ZNF197, DESI2, CCDC126, ZNF35, MTERF1, MMADHC, PGGT1B, FPGT, MRPL50, MSANTD4, HAUS2, FASTKD3, KPNA1, POT1, NAA30, KLHL12, ORC5, MED7, SDAD1P1, PCGF6, GUF1,
ZNF468, MRPS9, LZIC, INTS2, PRMT9, PMS1, C10orf88, ARMC8, UPRT, ASB7, ARL6, ARMC1, SLC25A46, MCMDC2, MRPS18C, GET1, ZNF569, KYAT3, MKRN2, RLIG1, THAP1, CCNH, UTP23, FASTKD1, RMND1,
PANK2, ARHGAP12, MIER3, MIB1, SLC30A5, TUBGCP5, COX15, NDUFAF7, TBK1, AMMECR1L, MAGOHB, PPP1R3D, AGPS, PRPF18, UBE3A, MYNN, TIGD7, GTF2E1, MRPL1, RDH14, TRMT1L, ZNF597, GEMIN2, MTHFD2L, YAE1,
RNF170, RARS1, ASF1A, GTPBP10, ZNF776, PRMT3, MED21, GSTA4, ELP2, PUS3, CMTR2, ALG5, TMEM161B, ZW10, AK6, CUL2, RWDD4, ATL2, LDAH, PTPDC1, DNAJC28, AFG3L2, CDKL3, MED18, ZNF155,
PPA2, TWF1, COX16, HSF2, MRPL35, COX11, NUP133, ZBTB6, GPHRB, HELQ, CGRRF1, MRPL19, DCAF17, KIFAP3, TFAM, RAD17, DCPH1, ETAA1, ZNF79, TDG, KBTBD6, SPTLC1, ZNF260, AP5M1, RAMAC,
NANP, EEF1AKMT2, KATNBL1, WDR5B, KLHL20, NOC3L, DNAJC24, ZNF132, ZNF354A, SLC2A13, COPS4, INTS13, TMEM128, GLO1, LSM1, TMEM260, TMX2P1, ZNF112, MANEA, CTC-359D24.3, TSNAX, CAAP1, HLTF, TMEM117, ADO,
ZNF781, HBS1L, TMED5, GRSF1, AP1AR, ZNF235, MFAP3, METTL15, CEP20, PDIK1L, STX6, TRIAP1, ZNF287, MRPS35, CPSF3, NUP37, ZNF227, USO1, ZNF680, ZNF45, RBM18, CHMP2B, SLC39A9, USP45, GFPT1

Transcription factor: ZNF433 (zinc finger protein 433)
